Organism: Rattus norvegicus
Source: Rat Genome Database disease ontology annotations
Evidence codes: ISO sequence orthology; ISS sequence or structural similarity

Genes annotated directly (7):
- Abcc8 (ATP binding cassette subfamily C member 8): ISO from ClinVar PMID:10194514; ISO from ClinVar PMID:10202168; ISO from ClinVar PMID:10338089; 1 more
- Gck (glucokinase): ISO from ClinVar PMID:10447526
- Ins1 (insulin 1): ISO from ClinVar PMID:11921414; ISO from ClinVar PMID:12610512
- Ins2 (insulin 2): ISO from ClinVar PMID:11921414
- Kcnj11 (potassium inwardly-rectifying channel, subfamily J, member 11): ISO from ClinVar PMID:12524280
- Th (tyrosine hydroxylase): ISO from ClinVar PMID:25741868
- Zfp57 (zinc finger protein 57): ISO from ClinVar PMID:18414213

Further genes annotated to more specific terms (1):
- Plagl1 (PLAG1 like zinc finger 1)

Disease: transient neonatal diabetes mellitus
A neonatal diabetes that is characterized by hyperglycemia during the neonatal period that remits during infancy but recurs in later life in most patients.
Identifier: DOID:0060334
Synonyms: DMTN; TNDM; TRANSITORY NEONATAL DIABETES MELLITUS
Parent terms: is a neonatal diabetes mellitus
Child terms with annotated genes: transient neonatal diabetes mellitus 3 (1); transient neonatal diabetes mellitus 1 (2); transient neonatal diabetes mellitus 2 (1)
